# Visceral Pain

Organism: Homo sapiens
Source: Rat Genome Database disease ontology annotations
Evidence codes: IAGP association of genotype and phenotype; IDA direct assay; ISO sequence orthology

Pain originating from internal organs (VISCERA) associated with autonomic phenomena (PALLOR; SWEATING; NAUSEA; and VOMITING). It often becomes a REFERRED PAIN.

Genes annotated directly (6):
- GCH1 (GTP cyclohydrolase 1): treatment, IAGP PMID:25783971; ISO PMID:25783971
- BDNF (brain derived neurotrophic factor): ISO PMID:19932037; ISO PMID:21997550
- EPHB2 (EPH receptor B2): ameliorates, ISO PMID:33880135
- PENK (proenkephalin): treatment, IDA PMID:23316929
- ADRA2A (adrenoceptor alpha 2A): ISO PMID:20047711
- TRPC4 (transient receptor potential cation channel subfamily C member 4): ISO PMID:24388923

Identifier: DOID:9008820
Synonyms: Visceral Pains
Parent terms: is a Nociceptive Pain
